# positive regulation of heterotypic cell-cell adhesion (GO:0034116)

Organism: Mus musculus
Source: miEAA, GO Annotations indirect mature

microRNAs (7):
- mmu-miR-122-5p
- mmu-miR-125b-5p
- mmu-miR-181b-1-3p
- mmu-miR-19a-3p
- mmu-miR-296-3p
- mmu-miR-298-5p
- mmu-miR-351-5p
